Relations of Homo sapiens PLAUR in curated interaction databases, through Pathway Commons

PLAUR interacts with ADCK1 (IntAct/BioGRID) [PMID 26186194, 28514442, 33961781]; ANG (IntAct) [PMID 24457100]; ARSA (IntAct/BioGRID) [PMID 26186194, 28514442, 33961781]; ARSB (IntAct/BioGRID) [PMID 26186194, 28514442, 33961781]; ARSK (IntAct/BioGRID) [PMID 26186194, 28514442, 33961781]; ATXN3 (IntAct) [PMID 32814053]; BMP7 (BioGRID) [PMID 33961781]; BMP8B (IntAct/BioGRID) [PMID 28514442]; CD151 (BioGRID) [PMID 22495828]; CDYL (BioGRID) [PMID 26186194]; CERCAM (BioGRID) [PMID 26186194]; CHSY1 (IntAct/BioGRID) [PMID 26186194, 28514442, 33961781]; CHSY3 (IntAct/BioGRID) [PMID 26186194, 28514442, 33961781]; CNTNAP3B (IntAct/BioGRID) [PMID 26186194, 28514442]; CRYAA (BioGRID) [PMID 24453475]; CST1 (BioGRID) [PMID 36369321]; CST11 (BioGRID) [PMID 33961781]; CTHRC1 (BioGRID) [PMID 33961781]; CTSA (BioGRID) [PMID 22939629]; CTTN (BioGRID) [PMID 22939629]; DARS2 (BioGRID) [PMID 26186194]; DDX11 (IntAct/BioGRID) [PMID 26186194, 28514442, 33961781]; DDX11L8 (IntAct/BioGRID) [PMID 26186194, 28514442]; DHFR2 (IntAct/BioGRID) [PMID 26186194, 28514442, 33961781]; DHRS4 (IntAct/BioGRID) [PMID 26186194, 28514442, 33961781].
PLAUR interacts with DNA2 (BioGRID) [PMID 26186194]; DNAJB9 (IntAct/BioGRID) [PMID 26186194, 28514442, 33961781]; DYRK1A (IntAct) [PMID 35914814]; EEF1A1 (IntAct/BioGRID/HPRD) [PMID 16169070]; EGFL7 (BioGRID) [PMID 26186194]; ELAVL1 (BioGRID) [PMID 14517288]; EMILIN3 (IntAct/BioGRID) [PMID 26186194, 28514442]; EOGT (IntAct/BioGRID) [PMID 26186194, 28514442, 33961781]; EXT1 (IntAct/BioGRID) [PMID 26186194, 28514442, 33961781]; FAP (BioGRID/HPRD) [PMID 12376466]; FASTKD3 (BioGRID) [PMID 26186194]; FGR (DIP) [PMID 9417082]; FUT11 (IntAct/BioGRID) [PMID 26186194, 28514442, 33961781]; FYN (HPRD) [PMID 9417082]; GALNS (IntAct/BioGRID) [PMID 26186194, 28514442, 33961781]; GALNT18 (BioGRID) [PMID 26186194, 33961781]; GCLM (IntAct/BioGRID) [PMID 26186194, 28514442]; GLB1 (IntAct/BioGRID) [PMID 28514442]; GSN (IntAct) [PMID 32814053]; HCK (DIP/HPRD) [PMID 9417082, 11097855]; HDLBP (BioGRID) [PMID 22939629]; HOXD13 (BioGRID) [PMID 26186194, 33961781]; HTR1A (BioGRID) [PMID 35199941]; HUS1 (IntAct/BioGRID) [PMID 26186194, 28514442, 33961781]; IGF2R (BioGRID) [PMID 9566979].
PLAUR interacts with IL6ST (HPRD) [PMID 9353320]; ITGAM (BioGRID/HPRD) [PMID 10744708]; ITGAV (HPRD) [PMID 10537314]; ITGB1 (HPRD) [PMID 10388537]; ITGB2 (BioGRID) [PMID 10388537]; ITGB5 (HPRD) [PMID 10537314]; JAK1 (BIND/DIP/BioGRID/HPRD) [PMID 9417082, 9974409]; KIF14 (BioGRID) [PMID 31586073]; KIF23 (BioGRID) [PMID 31586073]; KNG1 (BioGRID/HPRD) [PMID 14764580]; LAMB2 (IntAct/BioGRID) [PMID 26186194, 28514442, 33961781]; LARGE1 (IntAct/BioGRID) [PMID 26186194, 28514442, 33961781]; LARGE2 (IntAct/BioGRID) [PMID 26186194, 28514442, 33961781]; LOXL2 (IntAct/BioGRID) [PMID 26186194, 28514442, 33961781]; LRP1 (BioGRID/HPRD) [PMID 11359936]; LRP1B (HPRD) [PMID 11384978]; LYN (DIP/BioGRID) [PMID 9417082, 23503679]; MAN1A1 (IntAct/BioGRID) [PMID 26186194, 28514442, 33961781]; MAN2A1 (IntAct/BioGRID) [PMID 26186194, 28514442, 33961781]; MAN2A2 (IntAct/BioGRID) [PMID 26186194, 28514442, 33961781]; MANEA (IntAct/BioGRID) [PMID 26186194, 28514442]; MBTPS1 (IntAct/BioGRID) [PMID 26186194, 28514442]; MCM9 (IntAct/BioGRID) [PMID 26186194, 28514442, 33961781]; MELK (IntAct/BioGRID) [PMID 26186194, 28514442, 33961781]; MGAT4B (IntAct/BioGRID) [PMID 26186194, 28514442, 33961781].
PLAUR interacts with MGAT5 (IntAct/BioGRID) [PMID 26186194, 28514442, 33961781]; MMP12 (HPRD) [PMID 12195704]; MYC (BioGRID) [PMID 35013218]; NAAA (BioGRID) [PMID 33961781]; NAGLU (IntAct/BioGRID) [PMID 26186194, 28514442]; NDST1 (IntAct/BioGRID) [PMID 26186194, 28514442, 33961781]; NDST2 (IntAct/BioGRID) [PMID 26186194, 28514442, 33961781]; NEK4 (IntAct/BioGRID) [PMID 26186194, 28514442, 33961781]; NHLRC2 (BioGRID) [PMID 30397336]; NOCT (IntAct/BioGRID) [PMID 26186194, 28514442]; NOTCH2 (BioGRID) [PMID 22939629]; NR2F2 (BioGRID) [PMID 26186194, 33961781]; OXCT1 (BioGRID) [PMID 22939629]; P3H3 (IntAct/BioGRID) [PMID 26186194, 28514442, 33961781]; PCSK5 (IntAct/BioGRID) [PMID 26186194, 28514442, 33961781]; PCYOX1 (IntAct/BioGRID) [PMID 26186194, 28514442]; PCYOX1L (BioGRID) [PMID 26186194]; PDGFRB (BIND) [PMID 15889147]; PFN2 (IntAct/BioGRID/HPRD) [PMID 16169070]; PI4K2B (IntAct/BioGRID) [PMID 26186194, 28514442, 33961781]; PKN1 (IntAct/BioGRID) [PMID 26186194, 28514442, 33961781]; PLAU (IntAct/DIP/BioGRID/HPRD) [PMID 2544876, 3031025, 11501527, 16879932, 18376415, 19017363 and 2 more]; PLTP (IntAct/BioGRID) [PMID 26186194, 28514442]; POGLUT1 (IntAct/BioGRID) [PMID 26186194, 28514442, 33961781]; POMGNT2 (IntAct/BioGRID) [PMID 26186194, 28514442, 33961781].
PLAUR interacts with PPOX (BioGRID) [PMID 26186194]; PRORP (BioGRID) [PMID 26186194]; PSAP (BioGRID) [PMID 22939629]; PSCA (BioGRID) [PMID 33961781]; PXDN (IntAct/BioGRID) [PMID 26186194, 28514442, 33961781]; RAD18 (BioGRID) [PMID 27377895]; RIGI (BioGRID) [PMID 32513696]; RPUSD3 (IntAct/BioGRID) [PMID 26186194, 28514442, 33961781]; S100A10 (IntAct) [PMID 24457100]; SCAF4 (BioGRID) [PMID 22939629]; SDF2L1 (BioGRID) [PMID 33961781]; SDHAF2 (BioGRID) [PMID 22939629]; SEC11A (BioGRID) [PMID 33961781]; SELENBP1 (BioGRID) [PMID 22939629]; SERPINB5 (BioGRID) [PMID 16618739]; SERPINE1 (HPRD) [PMID 2544876]; SGSH (IntAct/BioGRID) [PMID 26186194, 28514442, 33961781]; SPCS2 (BioGRID) [PMID 26186194]; SPRED1 (IntAct) [PMID 32814053]; SRPX2 (HPRD) [PMID 18718938]; ST3GAL4 (IntAct/BioGRID) [PMID 26186194, 28514442, 33961781]; STAT1 (BIND) [PMID 9974409]; SUMO2 (IntAct) [PMID 16169070]; SURF2 (IntAct/HPRD) [PMID 16169070]; TAFAZZIN (IntAct/BioGRID) [PMID 26186194, 28514442, 33961781].
PLAUR interacts with TATDN2 (IntAct/BioGRID) [PMID 26186194, 28514442, 33961781]; TBCA (BioGRID) [PMID 22939629]; TEX101 (BioGRID) [PMID 19017363]; TGOLN2 (BioGRID) [PMID 35696571]; TOP2B (IntAct/BioGRID) [PMID 28514442, 33961781]; TRIM67 (BioGRID) [PMID 36215168]; TRMT11 (BioGRID) [PMID 26186194, 33961781]; TUBA1A (BioGRID) [PMID 26186194]; TUBA4A (IntAct/BioGRID) [PMID 28514442]; TUBB3 (IntAct/BioGRID) [PMID 26186194, 28514442, 33961781]; TXNDC16 (IntAct/BioGRID) [PMID 28514442]; TXNDC17 (BioGRID) [PMID 22939629]; TYK2 (DIP/BioGRID/HPRD) [PMID 9417082, 9974409]; UBE3A (IntAct/BioGRID) [PMID 26186194, 28514442, 33961781]; UBQLN2 (BioGRID) [PMID 22939629]; USP48 (BioGRID) [PMID 36607699]; VMA21 (BioGRID) [PMID 22939629]; VTN (IntAct/DIP/HPRD) [PMID 8830783, 18376415]; WDHD1 (BioGRID) [PMID 22939629]; XRCC3 (IntAct/BioGRID) [PMID 26186194, 28514442, 33961781]; ZNF146 (BioGRID) [PMID 26186194].
PLAUR is in a complex with IGF2R (CORUM) [PMID 10092105]; ITGAV (CORUM) [PMID 10537314]; ITGB5 (CORUM) [PMID 10537314]; PLAU (IntAct/CORUM) [PMID 1689240, 3920216, 10092105, 10722842, 14681455, 16456079 and 6 more]; PLG (CORUM) [PMID 10092105]; TGFB1 (CORUM) [PMID 10092105]; VTN (IntAct) [PMID 10722842, 14681455, 18376415, 24465541].